Organism: Rattus norvegicus
Source: Rat Genome Database disease ontology annotations
Evidence codes: ISO sequence orthology

Genes annotated directly (1):
- Gipc1 (GIPC PDZ domain containing family, member 1): ISO from OMIM; ISO from ClinVar PMID:25741868

Disease: oculopharyngodistal myopathy 2
An oculopharyngodistal myopathy that is characterized by onset of distal muscle weakness, mainly of the lower limbs, and/or ophthalmoplegia in the second or third decades of life, and that has material basis in heterozygous trinucleotide repeat expansion (GGC(n)) in the 5-prime untranslated region (UTR) of the GIPC1 gene on chromosome 19p13.
Identifier: DOID:0081298
Synonyms: GIPC1-RELATED CONDITION; OPDM2
Parent terms: is a autosomal dominant disease; is a oculopharyngodistal myopathy
